Organism: Homo sapiens
Source: miEAA, NPInter mature

microRNAs (2):
- hsa-miR-125b-5p
- hsa-miR-182-3p

microRNA set: FMNL3
